EP300 SK-N-SH hg19
Homo sapiens, Enrichr library ENCODE TF ChIP-seq 2015

Set type: target genes near binding peaks of a transcription factor in ChIP experiments
Resource: http://genome.ucsc.edu/ENCODE/downloads.html

Genes (2603):
AAGAB AARS2 ABAT ABCA1 ABCA12 ABCA15P ABCD4 ABHD12 ABHD13 ABHD2 ABI1 ABI2 ABLIM1 ABT1 ACAA2 ACAD9 ACADSB ACAT1 ACBD5 ACE ACOT11 ACOT13 ACOX1 ACOX3 ACP2
ACSL3 ACTB ACTR1B ACTR3 ACTR3B ACTR6 ACTRT3 ADAM17 ADAM19 ADAM22 ADAMTS1 ADAMTS6 ADAMTSL1 ADAR ADAT1 ADAT2 ADD1 ADGRD1 ADGRE5 ADH5 ADM ADORA1 ADORA3 ADPGK ADPRS
ADRM1 ADSS2 AEBP2 AFG2A AFMID AFTPH AGA AGFG1 AGFG2 AGGF1 AGK AGPAT4 AGTPBP1 AKAP10 AKAP8 AKAP9 AKR1B1 ALCAM ALDH7A1 ALDOA ALG10 ALG10B ALG13 ALG5 ALKBH5
ALKBH8 AMDHD2 AMN1 AMOTL2 AMZ2P1 ANAPC13 ANAPC2 ANGEL1 ANGPT2 ANGPTL4 ANGPTL6 ANKRD1 ANKRD2 ANKRD40 ANKRD46 ANLN ANXA1 ANXA2 ANXA6 AP2A2 AP2B1 AP2S1 AP3B1 AP4B1 AP4E1
AP5Z1 APBB2 APC2 API5 APOC3 APPBP2 AQP1 AQP10 AQR ARAP3 ARC AREL1 ARF4 ARFIP1 ARFRP1 ARHGAP12 ARHGAP31 ARHGAP5-AS1 ARHGDIB ARID2 ARID5A ARK2C ARK2N ARL1 ARL13A
ARL14EP ARL15 ARL4A ARL5A ARL5B ARL6IP1 ARL6IP5 ARL8B ARMC1 ARMC8 ARPP19 ARRDC3 ART4 ASAP1 ASB5 ASCC3 ASF1A ASIC4 ASL ASPDH ASPH ASPSCR1 ATAD2B ATAD3A ATE1
ATF6 ATF7 ATG13 ATG14 ATG16L1 ATG2A ATP11A ATP1A1 ATP1A1-AS1 ATP1A3 ATP2B3 ATP2B4 ATP2C1 ATP5F1D ATP5F1E ATP5MC3 ATP5MF ATP5MF-PTCD1 ATP5MJ ATP6AP1 ATP6V0D1 ATP6V0E2 ATP6V1D ATP7A ATR
ATRN ATRX ATXN1L ATXN7L1 AUP1 AURKAIP1 AXIN2 AZI2 AZIN1 B3GAT3 B3GLCT B3GNT4 B4GALT5 B4GALT7 BABAM1 BAG3 BAX BAZ2B BBIP1 BBS12 BCAT1 BCKDHB BCL2L2 BCL2L2-PABPN1 BCL6
BCS1L BDKRB1 BDKRB2 BDP1 BEST1 BET1 BFAR BHLHE40 BIN1 BIRC2 BIRC5 BIRC6 BIVM-ERCC5 BLMH BLOC1S1 BLOC1S1-RDH5 BLOC1S6 BMPR1A BNIP1 BOD1 BOD1L1 BOK BOK-AS1 BPNT1 BRD8
BRIX1 BRSK2 BTBD1 BTBD19 BTBD2 BTBD6 BUD23 C10orf67 C10orf71 C11orf21 C11orf24 C11orf96 C14orf180 C14orf39 C15orf40 C15orf62 C18ORF21 C19orf47 C1D C1orf21 C1orf52 C1QTNF7 C1RL C21orf91-OT1 C2CD5
C3orf38 C6 C6orf52 C6orf89 C7 C8orf33 C8orf58 C9orf72 CABIN1 CABLES2 CACNG4 CACUL1 CALCOCO1 CALD1 CALM1 CALM2 CALM3 CALR3 CAMK2D CAMLG CAMSAP3 CAPN2 CARS2 CASC3 CAST
CASZ1 CATSPER3 CATSPERG CAV1 CAVIN2 CBX1 CBX8 CCAR2 CCBE1 CCDC121 CCDC14 CCDC159 CCDC180 CCDC197 CCDC34 CCDC47 CCDC57 CCDC6 CCDC63 CCDC7 CCDC71 CCDC71L CCDC80 CCDC83 CCDC85C
CCDC86 CCDC88A CCDC89 CCDC90B CCL2 CCL7 CCN1 CCN2 CCNC CCND1 CCNG2 CCNH CCPG1 CCT4 CCT5 CCT6A CCT7 CCT8 CD274 CD63 CDC16 CDC37L1 CDC42 CDC42EP5 CDC42SE1
CDC42SE2 CDC73 CDH17 CDK4 CDK5RAP1 CDKN2D CDNF CENPP CEP135 CEP152 CEP164 CEP290 CEP44 CEP70 CERS3 CETN4P CFAP107 CFAP184 CFAP20 CFAP298 CFAP97 CFI CGGBP1 CGN CGRRF1
CHCHD3 CHCHD5 CHD2 CHD3 CHD8 CHIC2 CHMP2A CHMP4B CHMP6 CHN1 CHORDC1 CHRNA3 CHRNA5 CHRNA9 CHRNB4 CHST11 CIAO3 CIP2A CIRSR CISD3 CITED2 CKAP2 CLCN6 CLCN7 CLDN12
CLDN20 CLK2 CLMP CLPB CLRN2 CLTC CLU CLVS1 CMSS1 CMTM3 CNKSR3 CNN3 CNOT11 CNPPD1 CNRIP1 CNTNAP1 COA5 COASY COG3 COG8 COIL COL16A1 COL1A2 COLEC12 COMMD1
COMMD4 COMMD9 COPS2 COPS4 COPS6 COPS7A COPS7B COTL1 COX11 COX16 COX4I2 COX5A COX7A2 CPA4 CPEB3 CPEB4 CPED1 CPOX CPPED1 CPSF1 CPSF4 CRABP2 CRBN CREB3 CREBL2
CREBRF CREM CRISPLD1 CRK CRLF3 CRTC2 CRY2 CRYM CSKMT CSNK1D CSNK1G3 CSRNP2 CSRNP3 CSTF3 CTDSP1 CTF1 CTHRC1 CTNNA1 CTNNB1 CTNND1 CTSC CTU1 CUEDC1 CUEDC2 CUL1
CUL3 CUL4A CUL9 CUTA CUX1 CWC25 CXADR CXCL8 CXXC4 CYB561 CYB561D1 CYB5B CYBC1 CYP4V2 CYREN DAB2IP DACT1 DAND5 DARS1 DBF4 DBH DBNL DBT DCAF10 DCAF11
DCAF5 DCK DCLK2 DCLRE1A DCN DCP1A DCP1B DCP2 DCPH1 DCTN5 DCTN6 DDAH1 DDB1 DDB2 DDC DDR2 DDX18 DDX23 DDX3X DDX51 DEFB132 DEFB136 DEPP1 DERA DET1
DGLUCY DHDDS DHRS13 DHRS3 DHX33 DHX40 DHX8 DIABLO DIAPH1 DIP2A DISC1 DKK1 DLC1 DLD DLG1 DLGAP1-AS1 DMAP1 DNAAF5 DNAH14 DNAH8 DNAJA1 DNAJB1 DNAJB2 DNAJB6 DNAJB8
DNAJC1 DNAJC11 DNAJC14 DNAJC19 DNAJC2 DNAJC27 DNAJC27-AS1 DNAJC30 DNAJC7 DNAJC9 DNAJC9-AS1 DNLZ DNM3OS DNMBP DNMBP-AS1 DNMT3A DNMT3B DNTTIP2 DOC2B DOK4 DOLPP1 DPH5 DPP8 DPT DPY19L2P1
DPY19L4 DR1 DRAP1 DRG2 DSEL DSTYK DTWD1 DTX3L DUSP2 DUSP4 DUSP6 DVL2 DYNC2I1 DYNLL2 DYNLRB2 DYNLT2 DYNLT4 DYRK1B DYTN DZIP1 DZIP3 E2F2 E2F3 E2F6 EARS2
EBAG9 EBLN2 ECI1 EDC4 EEF1AKMT2 EEF1B2 EEF2K EEPD1 EFCAB7 EFNA1 EFNB3 EFR3B EHD3 EHF EIF1AD EIF1B EIF2B4 EIF2D EIF3E EIF3G EIF4B EIF4E2 EIF4ENIF1 EIF5B EIPR1
ELAC1 ELANE ELAVL2 ELMOD3 ELOVL6 ELP3 EMC3 EMC7 EME2 EMG1 EMILIN1 EML4 EMP1 ENAH ENGASE EOGT EOLA2 EP400 EPAS1 EPB42 EPCIP-AS1 EPDR1 EPG5 EPHX2 EPOP
EPOR EPRS1 ERCC5 ERCC6L2 ERMARD ERV3-1 ESF1 ESYT2 ETAA1 ETF1 ETFA ETFDH ETS2 ETV1 EVPL EXD3 EXOSC4 EXOSC6 EXOSC8 EXT1 EXTL1 EXTL2 EYS EZR F3
FABP5P3 FADS1 FAHD1 FAM133B FAM162B FAM163A FAM163B FAM167A FAM184A FAM194C FAM221A FAM227B FAM229B FAM25A FAM3C FAM43A FAM76B FAM8A1 FAN1 FANCC FANCD2 FAP FASTK FASTKD4 FASTKD5
FBF1 FBLIM1 FBN1 FBXL7 FBXO15 FBXO24 FBXO31 FBXO34 FBXO8 FBXW2 FCF1 FER1L6-AS1 FERMT2 FERRY3 FEV FGD4 FGD6 FGF14-IT1 FGGY FGL1 FIZ1 FKBP4 FKBP9 FKTN FLJ31662
FLJ40852 FLJ45079 FLJ45983 FLNC FLRT1 FLRT2 FLVCR1 FLVCR1-DT FLYWCH1 FMC1 FNDC3B FNIP1 FNTA FOXN3 FRA10AC1 FREM1 FRG1 FRMD5 FRS2 FRS3 FRZB FSCN1 FTH1 FZD1 G6PC3
GABPA GABRP GADD45A GADD45G GALE GALK2 GALM GALNT14 GALNT15 GALNT7 GARNL3 GART GATA2 GATA3 GATAD1 GATAD2A GATC GBA1 GBE1 GBF1 GBP2 GBP4 GCLC GCLM GCN1
GCSAM GEM GEMIN5 GEMIN7 GEMIN8 GET3 GET4 GFER GFM2 GFRA3 GFUS GGT1 GGT7 GIN1 GINS3 GIT1 GLIPR1L2 GLIS3 GLRX GMEB2 GMFB GNA13 GNA15 GNB2 GNG5
GNLY GNPTG GNS GOLGA1 GOLGA7 GOLGB1 GOLPH3L GOSR1 GOT1 GOT2 GP9 GPALPP1 GPATCH3 GPBP1 GPC6 GPCPD1 GPN1 GPR39 GPR68 GPR87 GPSM2 GRAMD1A GREM2 GRK5 GRN
GRPEL1 GRPEL2 GSE1 GSS GSTA4 GSTCD GSTP1 GTF2B GTF3C2 GTF3C3 GUSB GUSBP1 H1-0 H1-4 H1-5 H2AC12 H2AC16 H2AC17 H2AC4 H2AC6 H2AC8 H2AX H2BC4 H2BC5 H2BC8
H2BC9 H3C10 H3C2 H3C6 H4C1 H4C11 H4C12 H4C13 H4C16 H4C2 H4C3 H4C4 H4C5 H4C8 H4C9 HAGH HAND2 HAO1 HAT1 HAUS5 HCFC1R1 HCFC2 HDAC1 HDAC5 HDAC7
HDAC8 HEATR5A HEBP1 HELB HELQ HERC4 HERC5 HERPUD2 HES1 HEXA-AS1 HGSNAT HHIPL2 HIBADH HIBCH HID1 HIF1A HIF1AN HIGD1C HIKESHI HILPDA HINT3 HIVEP2 HLF HMBOX1 HMGB2
HMGCR HMGN3 HMGXB3 HMGXB4 HNMT HNRNPA0 HNRNPA1L2 HNRNPF HNRNPH2 HNRNPH3 HNRNPK HNRNPLL HNRNPU HOOK2 HOXD8 HPD HPF1 HPS3 HPS6 HRCT1 HRH1 HS1BP3 HSD17B11 HSDL2 HSP90AA1
HSP90AB1 HSPA13 HSPA1L HSPA4L HSPB1 HSPD1 HSPE1 HSPE1-MOB4 HSPH1 HTR2B HTR3B HTR4 HTR7P1 HUS1 IARS2 IBA57 ICA1 ICE2 ICMT ID1 ID2 ID3 IDH3B IDI2 IER2
IFI16 IFITM10 IFRD1 IFT20 IFT38 IFT46 IFT56 IFT80 IGF2BP3 IGFBP5 IGFBPL1 IGHMBP2 IKBKG IKZF5 IL13RA1 IL7 IL7R ILK IMPACT INKA2 INO80C INSM2 INSRR INTS1 INTS10
INTS12 INTS14 INTS3 INTS9 IP6K2 IPO4 IPO8 IPPK IQCF6 IQCH IRF2 IRF2BP2 IRF2BPL IRF9 ISL1 ISY1 ISY1-RAB43 ITGA2 ITGA3 ITGAV ITGB1 ITGB3BP ITGB5 ITGBL1 ITM2B
ITPR1 ITPR2 ITPRID2 JADE1 JAKMIP2 JMJD1C JMJD4 JPX JRK JUNB KAT5 KAT6A KAT7 KBTBD11 KBTBD6 KCNA3 KCNH1 KCNH2 KCNIP1 KCNK15 KCNK2 KCNQ1OT1 KCNT1 KCTD18 KCTD5
KCTD6 KCTD7 KCTD9 KDM1A KDM3A KDM3B KDM4A KDM5B KHDC4 KHK KIAA0232 KIAA0319L KIAA0586 KIF1A KIF20A KIF21A KIF3B KLF11 KLF12 KLF7 KLHL12 KLHL20 KLHL4 KLHL6 KLHL9
KLLN KMT2E KMT2E-AS1 KPNA3 KRAS KRIT1 KRR1 KRT10-AS1 KRT19 KRT80 KRTAP21-3 KYAT3 L1CAM LACTB2 LAMB1 LAMP1 LAMTOR1 LAMTOR2 LANCL1 LAPTM4A LARP6 LARS2 LASP1 LAYN LCORL
LDAH LDHA LEMD2 LEO1 LETM1 LFNG LGALS3BP LHX3 LIG4 LIMCH1 LINC-PINT LINC00028 LINC00161 LINC00173 LINC00221 LINC00265 LINC00273 LINC00304 LINC00314 LINC00319 LINC00327 LINC00347 LINC00460 LINC00467 LINC00473
LINC00482 LINC00486 LINC00525 LINC00575 LINC01547 LINC01587 LINC01588 LINC01963 LINC02817 LINC02913 LINGO4 LIX1 LMBRD2 LMCD1 LMNA LMNB1 LMNTD1 LMO7 LOC100128126 LOC100128164 LOC100128822 LOC100129046 LOC100129427 LOC100129716 LOC100129845
LOC100130093 LOC100130417 LOC100130451 LOC100130480 LOC100130950 LOC100131208 LOC100131551 LOC100131564 LOC100132352 LOC100132356 LOC100133991 LOC100188947 LOC100190939 LOC100271836 LOC100272228 LOC100286844 LOC100287010 LOC100287879 LOC100288346 LOC100288428 LOC100288842 LOC100289361 LOC100422737 LOC100499484 LOC100505549
LOC100505658 LOC100505676 LOC100505716 LOC100505768 LOC100505795 LOC100506012 LOC100506190 LOC100506233 LOC100506474 LOC100506668 LOC100506713 LOC100506746 LOC100506783 LOC100506810 LOC100506835 LOC100506866 LOC100506930 LOC100506939 LOC100507053 LOC100507156 LOC100507246 LOC100507266 LOC100507300 LOC100507557 LOC100507582
LOC100507629 LOC145783 LOC147727 LOC150381 LOC152225 LOC152742 LOC219347 LOC253039 LOC283050 LOC283089 LOC283104 LOC283481 LOC284408 LOC284751 LOC284801 LOC285074 LOC338739 LOC339894 LOC340037 LOC344967 LOC375295 LOC388948 LOC389705 LOC390940 LOC400027
LOC400238 LOC400604 LOC400950 LOC401397 LOC415056 LOC440028 LOC440356 LOC643542 LOC643770 LOC644656 LOC644714 LOC644838 LOC645431 LOC645513 LOC646903 LOC646938 LOC646999 LOC647979 LOC648691 LOC648809 LOC652276 LOC728066 LOC728558 LOC728613 LOC728643
LOC728730 LOC729177 LOC729852 LONP2 LOXL2 LPAR5 LPGAT1 LPIN1 LRCH4 LRRC15 LRRC17 LRRC2 LRRC27 LRRC46 LRRC47 LRRC59 LRRN3 LRRN4 LRRTM2 LRRTM4 LSG1 LSMEM1 LTAP1 LUC7L2 LUC7L3
LUM LY6S-AS1 LYN LYPD1 LYSMD1 MAB21L1 MAB21L2 MAD1L1 MAFG-AS1 MAGI3 MAGOHB MAJIN MALAT1 MAML3 MAN1A2 MAN2C1 MANBAL MAP1B MAP1LC3B MAP2K3 MAP3K4 MAP3K6 MAP3K7 MAPK1 MAPK6
MAPK9 MAPKAPK3 MARCHF4 MARCHF5 MARCHF7 MARCHF8 MARCHF9 MB MB21D2 MBD3 MBD5 MBIP MBLAC2 MBNL1-AS1 MBNL2 MBTPS2 MCL1 MCM7 MCOLN1 MCTS1 MDH1 MDH2 MDM4 MED22 MED23
MED4 MED6 MESTIT1 METAP1 METAP1D METTL17 METTL25 METTL26 METTL9 MFAP2 MFAP4 MFN2 MFSD1 MFSD2A MGAT4B MGC16275 MGME1 MICAL2 MICU1 MIMS1 MIPEP MIR1207 MIR1208 MIR1245A MIR1245B
MIR128-1 MIR1293 MIR1538 MIR155 MIR181A1 MIR181B1 MIR1915HG MIR195 MIR199A2 MIR218-2 MIR2277 MIR23A MIR23AHG MIR24-2 MIR26B MIR27A MIR3117 MIR3126 MIR3138 MIR3148 MIR3154 MIR3170 MIR3175 MIR3193 MIR320C2
MIR346 MIR3648-1 MIR3653 MIR3660 MIR3668 MIR3687 MIR375 MIR3919 MIR3922 MIR3928 MIR3935 MIR3941 MIR4258 MIR4280 MIR4289 MIR4308 MIR4439 MIR4442 MIR4453HG MIR4470 MIR4490 MIR4505 MIR4515 MIR4519 MIR4522
MIR4529 MIR4651 MIR4674 MIR4681 MIR4700 MIR4803 MIR497 MIR497HG MIR505 MIR548AD MIR578 MIR583 MIR591 MIR593 MIR605 MIR620 MIR663A MIR663B MIR942 MIR943 MIR99AHG MIRLET7A2 MIS18A MITD1 MKLN1
MKNK2 MKRN2 MLH3 MLLT10 MLLT11 MMAA MMP15 MMP2 MNAT1 MOB4 MON2 MORC3 MPDU1 MPDZ MPP4 MRPL1 MRPL10 MRPL12 MRPL16 MRPL18 MRPL21 MRPL23-AS1 MRPL24 MRPL3 MRPL30
MRPL38 MRPL39 MRPL40 MRPL44 MRPL45P2 MRPL53 MRPL58 MRPS14 MRPS15 MRPS16 MRPS18C MRPS23 MRPS31 MRPS33 MRPS34 MRPS35 MRPS6 MSANTD3 MSRB2 MT2A MTCL3 MTERF1 MTERF3 MTERF4 MTF2
MTG2 MTHFD2L MTHFR MTIF2 MTMR14 MTMR9 MTMR9LP MTRF1L MTSS2 MTX1 MTX2 MUL1 MUM1 MUS81 MX1 MXD4 MXI1 MYC MYCBP2 MYH7B MYL6B MYLK4 MYO1B MYO1E MYO3B
MYOM3 MYPN MYT1L N4BP2L2 N4BP2L2-IT2 N4BP3 NAA20 NADK2 NAGPA NAMPT NAPA NAPEPLD NBAS NCAM1 NCAM2 NCBP3 NCKAP1 NCKAP5L NCOA3 NCOR1 NCR2 NDRG1 NDUFA10 NDUFA12 NDUFA5
NDUFAF5 NDUFB10 NDUFB6 NDUFS1 NDUFS4 NDUFS7 NEAT1 NECAP2 NEFM NEK4 NELL1 NEURL2 NEUROD1 NFAT5 NFATC4 NFYB NFYC NHEG1 NHLH2 NHLRC2 NHLRC4 NIBAN2 NICN1 NID2 NIF3L1
NKAP NKAPP1 NKIRAS1 NKIRAS2 NME1 NME1-NME2 NMNAT3 NNMT NOC3L NOC4L NOCT NOL10 NOL3 NOLC1 NOP10 NOP14 NOP53 NOP56 NPLOC4 NPPA NPR2 NQO1 NR1D1 NRAS NRCAM
NRDC NREP NRF1 NRP1 NRSN1 NRXN2 NSA2 NSL1 NSMCE2 NSUN5 NT5C2 NTN3 NUBP1 NUBPL NUCKS1 NUDCD3 NUDT13 NUDT6 NUDT9 NUF2 NUFIP1 NUFIP2 NUMB NUP155 NUP42
NUP54 NUP93 NYAP2 OBSL1 OCIAD1 ODAPH ODC1 OGA OGDH OGFOD2 OGFOD3 OGG1 OGT OLFML3 OLMALINC OMA1 OMD OPA1 OR2F2 ORMDL3 OSBPL5 OSBPL7 OSBPL8 OSMR OST4
OTUD5 OTUD7B OVCA2 P4HA1 PA2G4 PACSIN3 PAFAH1B3 PAFAH2 PAIP2 PALB2 PAM PANK3 PAPPA PAQR8 PARL PARP1 PARP9 PARPBP PART1 PAXBP1 PBK PBX2 PCBD1 PCDH18 PCDH9
PCGEM1 PCGF1 PCID2 PCM1 PCOLCE PCTP PCYT1A PDCD10 PDCD1LG2 PDE12 PDE3A PDE4D PDE7B PDGFD PDGFRA PDGFRB PDIA6 PDS5B PDSS2 PDZRN3 PELO PEMT PEPD PER1 PET117
PEX1 PEX12 PEX3 PFKFB4 PGBD4 PGBD5 PGS1 PHB2 PHETA1 PHF19 PHF23 PHKG1 PHLDA1 PHOX2A PHOX2B PI15 PI4KA PIAS3 PICALM PIERCE2 PIGG PIGL PIGM PIGY PIK3IP1
PIK3R3 PIP4P2 PITPNC1 PJA2 PKM PKN2 PLA2R1 PLAC8 PLAT PLCD4 PLCH2 PLCXD2 PLD1 PLD3 PLD5 PLD6 PLEKHA2 PLEKHA6 PLEKHA8 PLEKHG4 PLEKHG5 PLEKHH3 PLEKHJ1 PLEKHM3 PLGRKT
PLK2 PLPP3 PLPP4 PLPPR4 PLXNA2 PML PMM2 PNKP PNMA1 PNMA8A PNPO PNRC1 PNRC2 POC5 POFUT3 POGZ POLD3 POLD4 POLE POLI POLR1F POLR1H POLR2J3 POLR2J4 POLR2M
POLR3B POLR3E POLR3G POP1 POPDC2 POR POSTN POT1 PPA2 PPAN PPAN-P2RY11 PPARD PPARGC1A PPCDC PPFIA4 PPIL3 PPM1D PPM1K PPP1CA PPP1CB PPP1CC PPP1R15B PPP1R16A PPP1R1C PPP1R35
PPP1R37 PPP1R8 PPP2CB PPP3CA-DT PPP3CB PPP4R3A PPP4R3B PPP6C PPRC1 PRAF2 PRAME PRDM10 PRDM10-DT PRECSIT PRELID2 PRIMA1 PRKAB2 PRKN PRMT3 PRMT6 PROS1 PROSER2 PRPF6 PRPSAP2 PRR14L
PRR34 PRRT4 PRRX1 PRSS23 PRSS3 PRSS41 PSAT1 PSMB7 PSMC1 PSMC3 PSMD11 PSMD12 PSMD3 PSMD5 PSMD6 PSMD7 PSMD8 PSMD9 PSMG3 PSMG3-AS1 PSMG4 PSPH PTCD1 PTDSS1 PTDSS2
PTEN PTGES3 PTGIR PTGR3 PTH1R PTK6 PTPN11 PTPN4 PTPN9 PTRH2 PTS PTX3 PUM1 PUM3 PXMP2 PXMP4 PXYLP1 QDPR R3HCC1 RAB27B RAB2B RAB30 RAB40B RAB5A RAB8A
RAC1 RAD1 RAD50 RAD52 RAD54L RAD9A RAD9B RAF1 RAG1 RAI14 RALGAPB RANBP2 RANBP6 RANGAP1 RAP2A RAP2B RAP2C RAPGEF2 RAPH1 RARA RARB RARS1 RASGRP3 RASL11B RB1
RBBP6 RBM22 RBM25 RBM28 RBM39 RBM4 RBM43 RBM45 RBMS1 RBP1 RBPJ RBPJL RBPMS RBSN RCL1 RD3 REC8 REEP4 REEP5 REP15 REPIN1 RESF1 RETREG2 RETSAT REXO2
RFC2 RFC3 RFESD RFK RFTN1 RFX3 RFX5 RGL2 RGS2 RGS5 RHBDD2 RHOB RHOBTB3 RHOQ RHOT2 RIDA RIF1 RIN1 RIN3 RIPK2 RLF RMDN3 RMI1 RMND1 RMND5A
RMND5B RMRP RNASE7 RNASEH1 RNASEH1-DT RNASEK RNASEK-C17orf49 RND3 RNF112 RNF150 RNF168 RNF185 RNF214 RNF24 RNFT2 RNGTT RNMT RNU11 RNU4ATAC ROR1 RP1L1 RP9P RPAP1 RPIA RPL10A
RPL13 RPL22 RPL23A RPL24 RPL26 RPL29 RPL36A RPL36A-HNRNPH2 RPL37 RPL37A RPL38 RPL5 RPL7 RPL7A RPP25 RPRD1B RPS15 RPS15A RPS16 RPS20 RPS26P11 RPS3A RPS6 RPS7 RPS8
RPSAP52 RPTOR RRAD RRAGA RRM1 RRP8 RRS1 RSAD1 RSBN1 RSF1 RSPO4 RSRC1 RTL9 RTN4 RUFY1 RUFY3 RUNDC3A RUNX1T1 RUSF1 RUVBL1 RWDD1 S100A2 S100PBP SAAL1 SACK1C
SACM1L SAMD4A SAR1B SART1 SASS6 SCAF11 SCAF8 SCAMP3 SCAP SCARNA2 SCD SCGB2B3P SCHIP1 SCML4 SCNM1 SCRN3 SDAD1 SDC1 SDE2 SDSL SEC13 SEC14L1 SEC22B SEC23IP SEC31A
SEC62 SEC63 SECISBP2 SECISBP2L SELENOH SELENOK SELENOS SEMA3C SEMA4B SEMA6A SENP2 SENP6 SEPHS1 SEPTIN11 SEPTIN7 SERPINH1 SESN3 SETD1A SETDB1 SEZ6 SEZ6L SF3A3 SF3B5 SF3B6 SGCE
SGMS1 SGPL1 SH2D4B SH2D7 SH3BGR SH3BP2 SH3GL1 SH3RF1 SH3RF2 SH3TC2 SHB SHD SHTN1 SIL1 SIRT1 SIRT4 SIRT6 SIX4 SKA2 SKAP2 SKP2 SLA SLC10A4 SLC16A2 SLC18A1
SLC22A17 SLC22A8 SLC25A13 SLC25A20 SLC25A32 SLC25A34 SLC25A36 SLC25A37 SLC25A40 SLC25A51 SLC29A3 SLC2A2 SLC2A3 SLC30A6 SLC33A1 SLC35A3 SLC35A5 SLC35D1 SLC35F3 SLC36A1 SLC36A4 SLC37A3 SLC38A2 SLC38A6 SLC38A7
SLC39A11 SLC39A13 SLC39A9 SLC44A1 SLC45A4 SLC4A1 SLC4A2 SLC4A8 SLC5A3 SLC60A2 SLC6A2 SLC6A6 SLC7A11 SLC7A5 SLC7A5P2 SLC9D1 SLEAR SLITRK6 SLX9 SMAD1 SMAD5 SMAD9 SMAP1 SMARCD2 SMARCE1
SMC1A SMC4 SMCR5 SMG5 SMG7-AS1 SMG8 SMIM12 SMIM15 SMIM20 SMIM29 SMPD1 SMPD2 SMYD1 SNAP25 SNAP29 SNAPC1 SNAPC5 SNAR-E SNHG11 SNHG12 SNHG20 SNHG7 SNHG8 SNORA57 SNORA70C
SNORD103C SNORD125 SNORD15B SNORD96B SNRNP27 SNRNP35 SNRPB SNRPB2 SNRPE SNX1 SNX17 SNX18 SNX19 SNX29P2 SNX3 SOCS2 SOCS3 SORCS1 SPAG16 SPATA12 SPATS1 SPCS2 SPG21 SPHK2 SPINK4
SPNS1 SPOCD1 SPOP SPRY1 SPRY4 SPRYD3 SPTBN5 SREK1IP1 SRFBP1 SRRM3 SRRT SRSF1 SRSF3 SRSF4 SRSF7 SRSF8 SSBP1 SSBP2 SSBP3 SSBP4 SSNA1 SSR1 SSRP1 SSUH2 SSX2IP
ST3GAL6 ST7-OT3 STAG1 STAMBPL1 STARD3NL STARD4 STAT1 STAT2 STAT3 STAU1 STEAP1B STEAP2 STIP1 STMN3 STMP1 STOML1 STOML2 STX16 STX16-NPEPL1 STX18 STX8 STXBP4 STYXL1 SUFU SUGT1
SUMF1 SURF4 SVOPL SWT1 SYNE3 SYNPO SYNPO2 SYNRG SYP SYT4 TACO1 TADA1 TAF10 TAF11 TAF1C TAF4B TAF5L TAGLN2 TAMM41 TAOK2 TAOK3 TARS1 TATDN3 TBC1D13 TBC1D15
TBC1D19 TBC1D5 TBL1X TBL1XR1 TBX3 TCAF1 TCAIM TCEA3 TCF12 TCF7L2 TCP1 TDP2 TDRD7 TEFM TEKT4P2 TELO2 TEP1 TES TESK2 TESMIN TET1 TEX2 TEX261 TEX44 TFAM
TFAP2B TFAP4 TFDP2 TFRC TGFBI TGFBR2 THADA THOC6 THSD1P1 THSD7A THY1 TIGAR TIGD1 TIGD4 TIMM10 TIMM21 TIMM29 TIMM9 TIMMDC1 TIMP1 TIPARP TK1 TKFC TLCD1 TLE3
TLE6 TLN1 TLR7 TLX2 TM2D2 TM4SF1 TM4SF4 TM9SF3 TMA16 TMC7 TMED2 TMEM105 TMEM119 TMEM120A TMEM126B TMEM128 TMEM132A TMEM134 TMEM14C TMEM150A TMEM167B TMEM170A TMEM18 TMEM186 TMEM198
TMEM198B TMEM205 TMEM222 TMEM229A TMEM230 TMEM233 TMEM244 TMEM245 TMEM248 TMEM250 TMEM41A TMEM41B TMEM45B TMEM51 TMEM51-AS1 TMEM68 TMEM79 TMEM87B TMEM95 TMEM9B TMIE TMOD1 TMSB10 TMT1A TMTC3
TMX4 TNC TNFAIP1 TNFRSF10B TNFRSF12A TNFRSF19 TNFRSF1A TNFRSF21 TNIK TNNT2 TNPO1 TNPO2 TOB1 TOB2 TOM1L1 TOP2B TOP3B TOR1A TOX4 TP53 TP53BP1 TP53INP1 TP53TG1 TPBG TPK1
TPM1 TPP1 TPP2 TPRKB TPST1 TPT1 TRA2A TRA2B TRAF1 TRAF3IP2-AS1 TRAF6 TRAM1 TRAPPC8 TRAPPC9 TREX1 TRIAP1 TRIB2 TRIM52 TRIM55 TRIP4 TRIR TRMT1 TRMT1L TRMT2A TRMT44
TRMT5 TRNP1 TSC22D4 TSEN54 TSHZ1 TSHZ2 TSKU TSLP TSNARE1 TSPAN18 TSPAN32 TSR3 TTC28 TTC32 TTC4 TTC41P TTC5 TTC8 TTI1 TTK TTLL4 TTLL7 TUBA1A TUBB1 TUBB3
TUBB8 TUBE1 TUBGCP3 TUT1 TUT7 TWIST1 TXLNA TXNIP TXNL1 TYK2 TYSND1 TYW3 U2SURP UBA3 UBA5 UBB UBC UBE2H UBE2I UBE2J2 UBE2Z UBE4A UBFD1 UBL3 UBOX5
UBP1 UBQLN2 UBR1 UBR2 UBR4 UBXN1 UBXN6 UCHL5 UCMA UEVLD UFL1 UGDH UIMC1 ULK4 UNC13A UNC50 UNC5B UNK UPP1 UPP2 UQCC6 UQCRQ URB2 UROD USP12
USP19 USP3 USP30 USP32 USPL1 VAMP4 VANGL2 VASP VCAM1 VCAN VCP VCPKMT VESTAR VGF VIM VIP VIRMA VKORC1 VLDLR VMP1 VPS11 VPS25 VPS28 VPS29 VPS33A
VPS33B VPS35L VPS36 VPS50 VPS51 VSTM2L VTA1 VTRNA1-3 VWA5A WARS1 WASHC2A WASHC2C WASHC2EP WASHC3 WASHC5 WASL WBP2 WBP4 WDFY1 WDPCP WDR11 WDR19 WDR20 WDR24 WDR25
WDR36 WDR6 WDR70 WDR74 WDR82 WDR88 WNT6 WSB1 WTAP WWTR1-AS1 XPNPEP2 XRCC1 XRRA1 XTBD1 XXYLT1 YAE1 YAP1 YIPF2 YKT6 YLPM1 YPEL2 YPEL3 YTHDC1 YTHDF1 YWHAB
YWHAH ZBED5 ZBTB1 ZBTB18 ZBTB25 ZBTB40 ZBTB7B ZC2HC1C ZC3H10 ZC3H15 ZC3H18 ZC3H3 ZC3H6 ZC3HC1 ZCCHC4 ZCCHC8 ZEB1 ZEB1-AS1 ZEB2 ZER1 ZFAND4 ZFAT ZFHX4 ZFP36L1 ZFP62
ZFYVE26 ZKSCAN5 ZMAT4 ZMIZ1 ZMPSTE24 ZNF107 ZNF112 ZNF136 ZNF142 ZNF148 ZNF155 ZNF184 ZNF197 ZNF212 ZNF217 ZNF22 ZNF223 ZNF227 ZNF235 ZNF239 ZNF253 ZNF282 ZNF292 ZNF3 ZNF302
ZNF331 ZNF337 ZNF341 ZNF350 ZNF354A ZNF358 ZNF367 ZNF385D ZNF395 ZNF398 ZNF414 ZNF425 ZNF429 ZNF43 ZNF436 ZNF461 ZNF470 ZNF473 ZNF490 ZNF503 ZNF503-AS1 ZNF507 ZNF511 ZNF513 ZNF521
ZNF536 ZNF556 ZNF572 ZNF574 ZNF575 ZNF579 ZNF594 ZNF595 ZNF605 ZNF653 ZNF655 ZNF670 ZNF670-ZNF695 ZNF696 ZNF708 ZNF737 ZNF767P ZNF770 ZNF783 ZNF785 ZNF786 ZNF789 ZNF792 ZNF839 ZNF862
ZNRF1 ZSCAN12 ZSCAN9
